WAY-340818
Homo sapiens, Probes & Drugs

Targets (4):
- L3MBTL1 (L3MBTL histone methyl-lysine binding protein 1): biochemical pActivity 4.45
- ALDH1A1 (aldehyde dehydrogenase 1 family member A1): biochemical pActivity 4.35
- KMT2A (lysine methyltransferase 2A): biochemical pActivity 4.4
- MEN1 (menin 1): biochemical pActivity 4.4
